Organism: Aspergillus nidulans FGSC A4
Source: Gene Ontology annotations
Aspect: molecular function
Evidence codes: IBA biological aspect of ancestor; IDA direct assay; IEA electronic annotation; ISS sequence or structural similarity

Genes annotated directly (1):
- ANIA_09090 (RNA-binding protein rrmA): enables, IDA PMID:23841692; IBA; IEA; ISS PMID:17719249

Genes annotated directly: enables, IBA (68):
- ANIA_00282 (uncharacterized protein)
- ANIA_00446 (PSP1 family protein)
- ANIA_00470 (mitochondrial 37S ribosomal protein uS7m)
- ANIA_00505
- ANIA_00843 (40S ribosomal protein uS7)
- ANIA_01045 (tRNA maturation protein LHP1)
- ANIA_01055 (putative G2/M phase checkpoint control protein Sum2)
- ANIA_01228 (60S ribosomal uL29 domain-containing protein)
- ANIA_01325 (putative PAB1 binding protein (Pbp1))
- ANIA_01517 (nucleic acid-binding protein)
- ANIA_02057 (mitochondrial nucleoid protein MNP1)
- ANIA_02068 (putative RNA binding effector protein Scp160)
- ANIA_02989 (RNA recognition motif domain-containing protein)
- ANIA_02992 (translation initiation factor eIF2 subunit beta)
- ANIA_03072 (uncharacterized protein)
- ANIA_03739 (protein snxA)
- ANIA_03938 (putative HEAT repeat protein (DRIM))
- ANIA_04433 (pentatricopeptide repeat protein)
- ANIA_04799 (RNA-binding protein)
- ANIA_04865 (putative nucleolin protein Nsr1)
- ANIA_04978 (putative pre-RNA splicing factor Srp2)
- ANIA_05111 (putative zinc knuckle domain protein (Byr3))
- ANIA_05715 (ribosomal 40S subunit protein S26)
- ANIA_05802 (protein swoK)
- ANIA_05911 (putative chromatin remodeling complex subunit (Arp8))
- ANIA_05927 (pentatricopeptide repeat-containing protein)
- ANIA_05962 (RNA-binding protein)
- ANIA_06036 (uncharacterized protein)
- ANIA_06042 (uncharacterized protein)
- ANIA_06060 (putative eukaryotic translation initiation factor subunit eIF-4F)
- ANIA_06074 (putative polyadenylation factor subunit CstF64)
- ANIA_06507 (NCBP1 family protein)
- ANIA_06676 (RNA recognition motif domain-containing protein)
- ANIA_06893
- ANIA_06903 (U1 small nuclear ribonucleoprotein 70 kDa)
- ANIA_06919 (uncharacterized protein)
- ANIA_07700 (RNA-binding protein)
- ANIA_07706 (putative RNA binding protein)
- ANIA_07746 (protein dcp1)
- ANIA_08038 (putative R3H domain protein)
- ANIA_08055 (putative RNA binding protein (Arp))
- ANIA_08210 (putative SH3 domain protein (Cyk3))
- ANIA_08225 (mitochondrial 54S ribosomal protein MRPL1)
- ANIA_08268 (NTF2 and RRM domain protein)
- ANIA_08704 (60S ribosomal protein eL24)
- ANIA_10071 (uncharacterized protein)
- ANIA_10164 (nuclear and cytoplasmic polyadenylated RNA-binding protein pub1)
- ANIA_10173 (uncharacterized protein)
- ANIA_10285 (pentatricopeptide repeat protein)
- ANIA_10498 (putative translation regulator (Cya5))
- ANIA_10537 (putative YT521-B-like splicing factor)
- ANIA_10807 (KH domain protein)
- ANIA_10941 (heterogeneous nuclear ribonucleoprotein HRP1)
- ANIA_11022 (pentatricopeptide repeat protein)
- bbp (putative zinc knuckle transcription factor/splicing factor MSL5/ZFM1)
- bfr1 (putative nuclear segregation protein (Bfr1))
- clu1
- dbp2
- dbp3 (RNA-dependent ATPase DBP3)
- dbp5 (ATP-dependent RNA helicase DBP5)
- dhh1 (DExD/H-box ATP-dependent RNA helicase DHH1)
- fal1
- gisB (putative zinc knuckle nucleic acid binding protein)
- mrd1 (RNA-binding ribosome biosynthesis protein MRD1)
- prp28
- rna14 (cleavage polyadenylation factor subunit RNA14)
- spt5 (transcription elongation factor spt5)
- sub2

Genes annotated directly: enables, IEA (13):
acoA, AN1951, ANIA_01334, ANIA_01923, ANIA_02007, ANIA_03223, ANIA_04546, ANIA_05793, ANIA_08045, ANIA_10409, loc1, lysA, ssdA

Genes annotated directly: enables, IBA; IEA (11):
ANIA_01776 vts1 ANIA_05124 ANIA_04505 ded1 ANIA_10257 ANIA_07480 ANIA_02226 ANIA_03953 ANIA_02420 ANIA_00266

Further genes annotated to more specific terms (29):
AN7540, ANIA_00046, ANIA_00076, ANIA_00158, ANIA_00592, ANIA_01030, ANIA_01312, ANIA_01380, ANIA_01913, ANIA_03339, ANIA_03702, ANIA_03995, ANIA_04285, ANIA_05662, ANIA_06111, ANIA_06244, ANIA_06587, ANIA_07474, ANIA_07479, ANIA_08330, ANIA_08853, ANIA_08867, ANIA_10195, ANIA_10475, cipB,
dps1, orsE, pab1, tif35

GO term: mRNA binding
Binding to messenger RNA (mRNA), an intermediate molecule between DNA and protein. mRNA includes UTR and coding sequences, but does not contain introns.
Identifier: GO:0003729
Parent terms: is a RNA binding
Child terms with annotated genes: mRNA 3'-UTR binding (21); mRNA 5'-UTR binding (2); mRNA cap binding (1); mRNA CDS binding (1); sequence-specific mRNA binding (11)
